# L-selenocysteine catabolic process

Organism: Mus musculus
Source: Gene Ontology annotations
Aspect: biological process
Evidence codes: ISO sequence orthology

The chemical reactions and pathways resulting in the breakdown of selenocysteine, an essential component of glutathione peroxidase and some other proteins.

Genes annotated directly (1):
- Scly (selenocysteine lyase): involved in, ISO

Identifier: GO:0016261
Synonyms: selenocysteine breakdown; selenocysteine catabolic process; selenocysteine catabolism; selenocysteine degradation
Parent terms: is a amino acid catabolic process; is a modified amino acid catabolic process; is a proteinogenic amino acid catabolic process
